CIRBP
Homo sapiens, miEAA, NPInter mature

microRNAs (115):
hsa-miR-3139 hsa-miR-30d-3p hsa-miR-602 hsa-miR-3137 hsa-miR-548d-3p hsa-miR-149-3p hsa-miR-545-3p hsa-miR-598-3p hsa-miR-548a-3p hsa-miR-4269 hsa-miR-3157-5p hsa-miR-2052 hsa-miR-124-3p hsa-miR-4301 hsa-miR-106a-3p hsa-miR-3148 hsa-miR-503-3p hsa-miR-29c-3p hsa-miR-19b-2-5p hsa-miR-548h-5p hsa-miR-218-1-3p hsa-miR-326 hsa-miR-520f-3p hsa-miR-559 hsa-miR-330-3p
hsa-miR-125b-5p hsa-miR-141-3p hsa-miR-19a-3p hsa-miR-1248 hsa-miR-548j-5p hsa-miR-30e-3p hsa-miR-3134 hsa-miR-510-5p hsa-miR-147a hsa-miR-373-3p hsa-miR-4252 hsa-miR-27a-3p hsa-miR-1827 hsa-miR-551a hsa-miR-551b-3p hsa-miR-708-3p hsa-miR-1236-3p hsa-miR-548b-3p hsa-miR-15a-3p hsa-miR-3176 hsa-miR-1197 hsa-miR-605-5p hsa-miR-128-3p hsa-miR-3151-5p hsa-miR-33a-3p
hsa-miR-3164 hsa-miR-29a-3p hsa-miR-548i hsa-miR-1911-3p hsa-miR-548c-3p hsa-miR-27b-3p hsa-miR-3152-3p hsa-miR-449b-3p hsa-miR-296-3p hsa-miR-2277-3p hsa-miR-521 hsa-miR-657 hsa-miR-219a-2-3p hsa-miR-548a-5p hsa-miR-616-3p hsa-miR-3140-3p hsa-miR-574-3p hsa-miR-570-3p hsa-miR-2115-3p hsa-miR-30a-3p hsa-miR-921 hsa-miR-615-3p hsa-miR-548e-3p hsa-miR-301b-3p hsa-miR-548w
hsa-miR-186-3p hsa-miR-941 hsa-miR-1266-5p hsa-miR-30b-3p hsa-miR-182-3p hsa-miR-342-3p hsa-miR-571 hsa-miR-339-3p hsa-miR-301a-3p hsa-miR-3120-3p hsa-miR-4286 hsa-miR-383-5p hsa-miR-548n hsa-miR-29b-1-5p hsa-miR-96-5p hsa-miR-145-3p hsa-miR-497-3p hsa-miR-593-3p hsa-miR-1271-3p hsa-miR-506-3p hsa-miR-628-3p hsa-miR-668-3p hsa-miR-548x-3p hsa-miR-19b-1-5p hsa-miR-511-5p
hsa-miR-338-3p hsa-miR-339-5p hsa-miR-95-3p hsa-miR-5195-3p hsa-miR-324-3p hsa-miR-1250-5p hsa-miR-4307 hsa-miR-122-3p hsa-miR-377-3p hsa-miR-138-1-3p hsa-miR-345-5p hsa-miR-548f-3p hsa-miR-491-3p hsa-miR-1224-3p hsa-miR-770-5p
